GO term: ERBB3:ERBB2 complex
Species: Mus musculus
Database: Gene Ontology annotations
Description: A heterodimeric complex between the tyrosine kinase receptor ERBB2 and a ligand-activated receptor ERBB3. ERBB2, which does not bind any known ligand, is activated through formation of a heterodimer with another ligand-activated ERBB family member such as ERBB3.
Identifier: GO:0038143
Parent terms: is a plasma membrane signaling receptor complex
Aspect: cellular component
Evidence codes: IEA electronic annotation; ISO sequence orthology

Genes annotated directly (2):
- Erbb2 (erb-b2 receptor tyrosine kinase 2): part of, IEA; ISO
- Erbb3 (erb-b2 receptor tyrosine kinase 3): part of, IEA; ISO
